Organism: Homo sapiens
Source: Harmonizome dataset GAD Gene-Disease Associations
Set type: disease
Association: gene-disease associations curated from genetic association studies
Measurement: genetic association by data aggregation from genome-wide association and other genetic association studies

Genes (4):
- CSMD1 (CUB and Sushi multiple domains 1)
- ERICH3 (glutamate rich 3)
- TRPM3 (transient receptor potential cation channel subfamily M member 3)
- DNAH11 (dynein axonemal heavy chain 11)

Gene list: parietal lobe
The upper central lobe of the cerebral hemisphere, separated from the temporal lobe below by the lateral sulcus, but continuous at the posterior end of that sulcus, and separated from the frontal lobe by the central sulcus. Behind, it is continuous with the occipital lobe on the lateral surface, but separated from it by the parietooccipital sulcus on the medial surface. (BRENDA Tissue and Enzyme Source Ontology, BTO_0001001)
